Set: abnormal epiphyseal plate morphology
Species: Mus musculus (genes given as human orthologs)
Database: Harmonizome dataset MPO Gene-Phenotype Associations
Description: any structural anomaly of the cartilaginous center of ossification on the bones permitting growth of the bone in both directions during development (Mammalian Phenotype Ontology, MP_0006395)
Link: http://www.informatics.jax.org/searches/Phat.cgi?id=MP:0006395
Set type: phenotype
Association: gene-phenotype associations from phenotyping studies of knockout mice
Measurement: association by various assays depending on phenotype

Genes (139):
- THRA (thyroid hormone receptor alpha)
- THRB (thyroid hormone receptor beta)
- FGF18 (fibroblast growth factor 18)
- SLC4A4 (solute carrier family 4 member 4)
- CCN2 (cellular communication network factor 2)
- GLI2 (GLI family zinc finger 2)
- LEP (leptin)
- CHSY1 (chondroitin sulfate synthase 1)
- FGFR3 (fibroblast growth factor receptor 3)
- GNPTAB (N-acetylglucosamine-1-phosphate transferase subunits alpha and beta)
- FGFRL1 (fibroblast growth factor receptor like 1)
- FAM20C (FAM20C golgi associated secretory pathway kinase)
- MMP9 (matrix metallopeptidase 9)
- COL27A1 (collagen type XXVII alpha 1 chain)
- IDUA (alpha-L-iduronidase)
- MMP14 (matrix metallopeptidase 14)
- CRTAP (cartilage associated protein)
- ACP5 (acid phosphatase 5, tartrate resistant)
- COMP (cartilage oligomeric matrix protein)
- CHAD (chondroadherin)
- SMPD3 (sphingomyelin phosphodiesterase 3)
- CYP27B1 (cytochrome P450 family 27 subfamily B member 1)
- SPRED2 (sprouty related EVH1 domain containing 2)
- CSF1 (colony stimulating factor 1)
- IFT80 (intraflagellar transport 80)
- MATN3 (matrilin 3)
- SMARCAL1 (SNF2 related chromatin remodeling annealing helicase 1)
- ARSB (arylsulfatase B)
- IRS1 (insulin receptor substrate 1)
- DDR2 (discoidin domain receptor tyrosine kinase 2)
- MSX2 (msh homeobox 2)
- SRC (SRC proto-oncogene, non-receptor tyrosine kinase)
- FGF23 (fibroblast growth factor 23)
- RUNX2 (RUNX family transcription factor 2)
- SOX9 (SRY-box transcription factor 9)
- VDR (vitamin D receptor)
- TNFRSF11A (TNF receptor superfamily member 11a)
- LASP1 (LIM and SH3 protein 1)
- EBF1 (EBF transcription factor 1)
- FGF21 (fibroblast growth factor 21)
- PHEX (phosphate regulating endopeptidase X-linked)
- EVC2 (EvC ciliary complex subunit 2)
- FOSL2 (FOS like 2, AP-1 transcription factor subunit)
- GSX1 (GS homeobox 1)
- COL11A2 (collagen type XI alpha 2 chain)
- CTSV (cathepsin V)
- NOS3 (nitric oxide synthase 3)
- POSTN (periostin)
- LGALS3 (galectin 3)
- GDF5 (growth differentiation factor 5)
- PRKG2 (protein kinase cGMP-dependent 2)
- PTPN2 (protein tyrosine phosphatase non-receptor type 2)
- LBR (lamin B receptor)
- PKDCC (protein kinase domain containing, cytoplasmic)
- VANGL2 (VANGL planar cell polarity protein 2)
- SLC35D1 (solute carrier family 35 member D1)
- PITX1 (paired like homeodomain 1)
- KIF3A (kinesin family member 3A)
- GHR (growth hormone receptor)
- PAPSS2 (3'-phosphoadenosine 5'-phosphosulfate synthase 2)
- MEX3C (mex-3 RNA binding family member C)
- ID4 (inhibitor of DNA binding 4)
- BPNT2 (3'(2'), 5'-bisphosphate nucleotidase 2)
- GLG1 (golgi glycoprotein 1)
- NPR3 (natriuretic peptide receptor 3)
- TNS3 (tensin 3)
- COL2A1 (collagen type II alpha 1 chain)
- NPR2 (natriuretic peptide receptor 2)
- SLC26A2 (solute carrier family 26 member 2)
- MMP13 (matrix metallopeptidase 13)
- EXT1 (exostosin glycosyltransferase 1)
- GGT1 (gamma-glutamyltransferase 1)
- SFRP2 (secreted frizzled related protein 2)
- PRG4 (proteoglycan 4)
- TWSG1 (twisted gastrulation BMP signaling modulator 1)
- SIK3 (SIK family kinase 3)
- G6PC1 (glucose-6-phosphatase catalytic subunit 1)
- TCIRG1 (T cell immune regulator 1, ATPase H+ transporting V0 subunit a3)
- KAT6B (lysine acetyltransferase 6B)
- GUSB (glucuronidase beta)
- MATN1 (matrilin 1)
- ESR2 (estrogen receptor 2)
- PTH1R (parathyroid hormone 1 receptor)
- ROR2 (ROR family WNT receptor 2)
- CASR (calcium sensing receptor)
- MGP (matrix Gla protein)
- SLC39A13 (solute carrier family 39 member 13)
- ALPL (alkaline phosphatase, biomineralization associated)
- CLEC3B (C-type lectin domain family 3 member B)
- XYLT1 (xylosyltransferase 1)
- OPA3 (outer mitochondrial membrane lipid metabolism regulator OPA3)
- DMP1 (dentin matrix acidic phosphoprotein 1)
- NPPC (natriuretic peptide C)
- EBF2 (EBF transcription factor 2)
- PRRX1 (paired related homeobox 1)
- TNFRSF11B (TNF receptor superfamily member 11b)
- TNFSF11 (TNF superfamily member 11)
- CHST11 (carbohydrate sulfotransferase 11)
- EVC (EvC ciliary complex subunit 1)
- CTSK (cathepsin K)
- PTH (parathyroid hormone)
- IHH (Indian hedgehog signaling molecule)
- CSGALNACT1 (chondroitin sulfate N-acetylgalactosaminyltransferase 1)
- COL10A1 (collagen type X alpha 1 chain)
- SNAP25 (synaptosome associated protein 25)
- CDKN1C (cyclin dependent kinase inhibitor 1C)
- PKD1 (polycystin 1, transient receptor potential channel interacting)
- RGS10 (regulator of G protein signaling 10)
- PTHLH (parathyroid hormone like hormone)
- CLEC2D (C-type lectin domain family 2 member D)
- DUSP6 (dual specificity phosphatase 6)
- MIR140 (microRNA 140)
- HDAC4 (histone deacetylase 4)
- DYM (dymeclin)
- ATF2 (activating transcription factor 2)
- CREB3L2 (cAMP responsive element binding protein 3 like 2)
- IGF1 (insulin like growth factor 1)
- SLC37A4 (solute carrier family 37 member 4)
- LTBP3 (latent transforming growth factor beta binding protein 3)
- TNNT3 (troponin T3, fast skeletal type)
- CAV1 (caveolin 1)
- NFIX (nuclear factor I X)
- HSPG2 (heparan sulfate proteoglycan 2)
- EGR2 (early growth response 2)
- NLRP3 (NLR family pyrin domain containing 3)
- CSF1R (colony stimulating factor 1 receptor)
- PRKCD (protein kinase C delta)
- MITF (melanocyte inducing transcription factor)
- ITGA10 (integrin subunit alpha 10)
- NCDN (neurochondrin)
- ESR1 (estrogen receptor 1)
- TM7SF2 (transmembrane 7 superfamily member 2)
- FOS (Fos proto-oncogene, AP-1 transcription factor subunit)
- SMAD3 (SMAD family member 3)
- FGFR2 (fibroblast growth factor receptor 2)
- COL11A1 (collagen type XI alpha 1 chain)
- GSN (gelsolin)
- GALNS (galactosamine (N-acetyl)-6-sulfatase)
- HAPLN1 (hyaluronan and proteoglycan link protein 1)
